Organism: Homo sapiens
Source: Rat Genome Database disease ontology annotations
Evidence codes: IAGP association of genotype and phenotype

Genes annotated directly (1):
- LGI1 (leucine rich glioma inactivated 1): IAGP from ClinVar; IAGP from OMIM; IAGP from ClinVar PMID:25741868

Disease: developmental and epileptic encephalopathy 121
A developmental and epileptic encephalopathy that is characterized by neonatal- or infantile-onset epilepsy, global developmental delay or intellectual disability, and death in infancy, childhood, or early adulthood and that has material basis in homozygous mutation in the LGI1 gene on chromosome 10q23.
Identifier: DOID:0051090
Synonyms: DEE121
Parent terms: is a autosomal recessive disease; is a developmental and epileptic encephalopathy
